Gene list: NEK2
Species: Homo sapiens
Database: Harmonizome dataset KEA Substrates of Kinases
Description: NIMA-related kinase 2. This gene encodes a serine/threonine-protein kinase that is involved in mitotic regulation. This protein is localized to the centrosome, and undetectable during G1 phase, but accumulates progressively throughout the S phase, reaching maximal levels in late G2 phase. Alternatively spliced transcript variants encoding different isoforms with distinct C-termini have been noted for this gene. [provided by RefSeq, Feb 2011] (NCBI Entrez Gene Database, 4751)
Link: http://www.ncbi.nlm.nih.gov/gene/4751
Set type: kinase
Association: substrate-kinase associations from low-throughput or high-throughput phosphoproteomics data
Measurement: association by data aggregation

Genes (8):
CEP250, CNTROB, MAPK1, NDC80, NEK2, PPP1CC, SGO1, TRIOBP
